Acrofacial Dysostosis
Homo sapiens, DisGeNET, all sources

UMLS: C1332140
Class: Disease or Syndrome

Score 0.3 or more (1):
POLR1A

Score below 0.1, mostly text-mined (6):
- SF3B4 (splicing factor 3b subunit 4)
- DHODH (dihydroorotate dehydrogenase (quinone))
- SNRPB (small nuclear ribonucleoprotein polypeptides B and B1)
- ZFP37 (ZFP37 zinc finger protein)
- EIF4A3 (eukaryotic translation initiation factor 4A3)
- TXNL4A (thioredoxin like 4A)
